Organism: Homo sapiens
Source: miEAA, NPInter mature

microRNAs (3):
hsa-miR-217-5p hsa-miR-499a-3p hsa-miR-7-2-3p

microRNA set: WARS
